# positive regulation of 3'-UTR-mediated mRNA stabilization

Organism: Gallus gallus
Source: Gene Ontology annotations
Aspect: biological process
Evidence codes: IEA electronic annotation; ISS sequence or structural similarity

Any process that activates or increases the frequency, rate or extent of 3'-UTR-mediated mRNA stabilization.

Genes annotated directly (1):
- RBM24 (RNA binding motif protein 24): involved in, ISS

Genes annotated directly: involved in, IEA (4):
- ARID5A (AT rich interactive domain 5A (MRF1-like))
- PAPD5 (poly(A) RNA polymerase D5, non-canonical)
- ELAVL4 (ELAV like RNA binding protein 4)
- PAPD7 (poly(A) RNA polymerase D7, non-canonical)

Identifier: GO:1905870
Synonyms: positive regulation of 3'-untranslated region-mediated mRNA stabilization; up regulation of 3'-untranslated region-mediated mRNA stabilization; up regulation of 3'-UTR-mediated mRNA stabilization; up-regulation of 3'-untranslated region-mediated mRNA stabilization; up-regulation of 3'-UTR-mediated mRNA stabilization; upregulation of 3'-untranslated region-mediated mRNA stabilization
Parent terms: is a positive regulation of gene expression; is a regulation of 3'-UTR-mediated mRNA stabilization
Regulates: positively regulates 3'-UTR-mediated mRNA stabilization
